Organism: Mus musculus
Source: miEAA, miRTarBase mature

microRNAs (1):
- mmu-miR-9-5p

microRNA set: Fxr1
